Organism: Homo sapiens
Source: miEAA, miRWalk GO mature

microRNAs (60):
hsa-let-7a-5p, hsa-let-7b-5p, hsa-let-7d-5p, hsa-let-7e-5p, hsa-miR-1-3p, hsa-miR-10a-5p, hsa-miR-10b-5p, hsa-miR-1180-3p, hsa-miR-1229-3p, hsa-miR-124-3p, hsa-miR-1260b, hsa-miR-1268a, hsa-miR-1296-5p, hsa-miR-1301-3p, hsa-miR-149-5p, hsa-miR-155-5p, hsa-miR-16-5p, hsa-miR-17-3p, hsa-miR-186-5p, hsa-miR-18a-3p, hsa-miR-193b-3p, hsa-miR-196a-5p, hsa-miR-21-5p, hsa-miR-24-3p, hsa-miR-26b-5p,
hsa-miR-296-3p, hsa-miR-30a-5p, hsa-miR-30b-5p, hsa-miR-30d-5p, hsa-miR-30e-5p, hsa-miR-3176, hsa-miR-320a-3p, hsa-miR-324-3p, hsa-miR-324-5p, hsa-miR-328-3p, hsa-miR-331-3p, hsa-miR-335-5p, hsa-miR-339-5p, hsa-miR-34a-5p, hsa-miR-365a-3p, hsa-miR-374a-3p, hsa-miR-378a-5p, hsa-miR-421, hsa-miR-423-3p, hsa-miR-423-5p, hsa-miR-454-3p, hsa-miR-455-3p, hsa-miR-484, hsa-miR-615-3p, hsa-miR-652-3p,
hsa-miR-7-5p, hsa-miR-744-5p, hsa-miR-769-3p, hsa-miR-9-5p, hsa-miR-92a-3p, hsa-miR-92b-3p, hsa-miR-93-5p, hsa-miR-96-5p, hsa-miR-98-5p, hsa-miR-99a-3p

microRNA set: GO0003899 dna directed rna polymerase activity
